PMC9169495-cd-21-0813 Supplementary Methods And Figures suppst1-st10.docx-11-AKT1 AKT1
Homo sapiens, Enrichr library Rummagene kinases

Study: PMC9169495
Set type: gene sets mined from supplementary tables of open-access papers
Resource: https://rummagene.com/

Genes (32):
SMAD2, TYRO3, MTAP, DNMT3A, PIK3C2B, ARFRP1, NF2, ZNF703, ROS1, MITF, CCNE1, CTNNB1, BRAF, KRAS, KDM5C, FANCC, MAPK1, PPARG, PARP2, CHEK1, HNF1A, FGF23, INPP4B, TEK, GNA11,
SPEN, PTPRO, FLCN, RAD54L, CDK4, AXL, ERBB3
